Organism: Homo sapiens
Source: Probes & Drugs

Targets (25):
- FTL (ferritin light chain): biochemical pActivity 4.5
- NPSR1 (neuropeptide S receptor 1): biochemical pActivity 6.7
- GABRQ (gamma-aminobutyric acid type A receptor subunit theta): biochemical pActivity 4.67
- TSPO (translocator protein): binding agent; biochemical pActivity 8.15; cellular pActivity 7.75
- GABRA3 (gamma-aminobutyric acid type A receptor subunit alpha3): biochemical pActivity 4.67
- GABRB2 (gamma-aminobutyric acid type A receptor subunit beta2): biochemical pActivity 4.67
- GABRG1 (gamma-aminobutyric acid type A receptor subunit gamma1): biochemical pActivity 4.67
- NFO: biochemical pActivity 4.8
- GABRA5 (gamma-aminobutyric acid type A receptor subunit alpha5): biochemical pActivity 4.67
- NR1I3 (nuclear receptor subfamily 1 group I member 3): biochemical pActivity 6.83; cellular pActivity 6.61
- GABRE (gamma-aminobutyric acid type A receptor subunit epsilon): biochemical pActivity 4.67
- GABRB1 (gamma-aminobutyric acid type A receptor subunit beta1): biochemical pActivity 4.67
- GABRA1 (gamma-aminobutyric acid type A receptor subunit alpha1): biochemical pActivity 8.2
- GABRB3 (gamma-aminobutyric acid type A receptor subunit beta3): biochemical pActivity 4.67
- GABRG3 (gamma-aminobutyric acid type A receptor subunit gamma3): biochemical pActivity 4.67
- KMT2A (lysine methyltransferase 2A): biochemical pActivity 5.03
- GABRP (gamma-aminobutyric acid type A receptor subunit pi): biochemical pActivity 4.67
- BLM (BLM RecQ like helicase): biochemical pActivity 4.6
- PMP22 (peripheral myelin protein 22): biochemical pActivity 4.12
- GABRA4 (gamma-aminobutyric acid type A receptor subunit alpha4): biochemical pActivity 4.67
- GABRD (gamma-aminobutyric acid type A receptor subunit delta): biochemical pActivity 4.67
- GABRA6 (gamma-aminobutyric acid type A receptor subunit alpha6): biochemical pActivity 4.67
- MEN1 (menin 1): biochemical pActivity 5.03
- GABRG2 (gamma-aminobutyric acid type A receptor subunit gamma2): biochemical pActivity 4.67
- GABRA2 (gamma-aminobutyric acid type A receptor subunit alpha2): biochemical pActivity 4.67

Compound: PK 11195
